spliceosomal complex assembly (GO:0000245)
Drosophila melanogaster, FlyEnrichr library GO Biological Process GeneRIF Predicted zscore

Set type: genes predicted for the term from their co-expression with genes already linked to it

Genes (9):
Ada3, Bub3, Caf1-55, CoRest, pnut, Prp40, Sce, Su(var)205, YL-1
